PD142054
Homo sapiens, Probes & Drugs

Targets (4):
- CCND1 (cyclin D1): biochemical pActivity 7.5
- CCND3 (cyclin D3): biochemical pActivity 6.7
- CDK4 (cyclin dependent kinase 4): biochemical pActivity 7.5
- CDK6 (cyclin dependent kinase 6): biochemical pActivity 6.7
